Curated Gene Ontology annotations of one organism
Evidence codes: EXP inferred from experiment; IDA direct assay; IMP mutant phenotype; IPI physical interaction

GTPase activity (molecular function, GO:0003924)
- L (RNA-directed RNA polymerase L): enables, EXP PMID:19710136

RNA binding (molecular function, GO:0003723)
- N (Nucleoprotein): enables, IDA PMID:11000221

RNA folding chaperone (molecular function, GO:0140691)
- P (Phosphoprotein): enables, EXP PMID:21960769

protein binding (molecular function, GO:0005515)
- N: enables, IPI with UniProtKB:P03520 PMID:11000221; enables, IPI with UniProtKB:P03520 PMID:2845648
- G (Glycoprotein): enables, IPI with UniProtKB:P01130 PMID:23589850
- P: enables, IPI with UniProtKB:P03521 PMID:11000221; enables, IPI with UniProtKB:P03521 PMID:2845648; enables, IPI with UniProtKB:P03523 PMID:2845648
- M (Matrix protein): enables, IPI with UniProtKB:Q9P032 PMID:33635491; enables, IPI with UniProtKB:Q8K2X8 PMID:28888655; enables, IPI with UniProtKB:Q96J02 PMID:37100772
- L: enables, IPI with UniProtKB:P03520 PMID:2845648

RNA replication (biological process, GO:0039703)
- N: involved in, IDA PMID:2986844

negative stranded viral RNA replication (biological process, GO:0039689)
- L: involved in, IDA PMID:21041632

phosphorylation (biological process, GO:0016310)
- P: involved in, IDA PMID:8525614
- M: involved in, IDA PMID:1323702

symbiont-mediated perturbation of host microtubule cytoskeleton (biological process, GO:0141028)
- M: involved in, EXP PMID:2162105

symbiont-mediated suppression of host mRNA export from nucleus (biological process, GO:0039522)
- M: involved in, IDA PMID:11106761

symbiont-mediated suppression of host transcription initiation from RNA polymerase II promoter (biological process, GO:0039602)
- M: involved in, IMP PMID:28888655

viral budding via host ESCRT complex (biological process, GO:0039702)
- M: involved in, IDA PMID:15220457

viral genome replication (biological process, GO:0019079)
- P: involved in, IDA PMID:2845648; involved in, EXP PMID:21960769

viral transcription (biological process, GO:0019083)
- N: involved in, IDA PMID:2986844
- P: involved in, IDA PMID:2845648

host cell cytoplasm (cellular component, GO:0030430)
- M: located in, EXP PMID:28888655; located in, EXP PMID:1850035
- L: located in, EXP PMID:2999788

host cell nucleus (cellular component, GO:0042025)
- M: located in, EXP PMID:28888655

viral nucleocapsid (cellular component, GO:0019013)
- N: located in, IDA PMID:2986844

virion membrane (cellular component, GO:0055036)
- G: located in, EXP PMID:36216930; located in, EXP PMID:1850035

Organism: Vesicular stomatitis Indiana virus strain San Juan
